Organism: Homo sapiens
Source: Probes & Drugs

Targets (7):
- GAA (alpha glucosidase): biochemical pActivity 4.4
- AMPC: biochemical pActivity 4.0
- KMT2A (lysine methyltransferase 2A): biochemical pActivity 4.82
- POLB (DNA polymerase beta): biochemical pActivity 4.5
- RORC (RAR related orphan receptor C): biochemical pActivity 4.45
- MEN1 (menin 1): biochemical pActivity 4.82
- TGR: biochemical pActivity 4.3

Compound: PD233385
